Organism: Sus scrofa
Source: Gene Ontology annotations
Aspect: molecular function
Evidence codes: IEA electronic annotation

Genes annotated directly (1):
- NSD3 (nuclear receptor binding SET domain protein 3): enables, IEA

GO term: histone H3K4 dimethyltransferase activity
Catalysis of the reaction: L-lysyl4-[histone H3] + 2 S-adenosyl-L-methionine = 2 H+ + N6,N6-dimethyl-L-lysyl4-[histone H3] + 2 S-adenosyl-L-homocysteine. This reaction is the successive addition of two methyl groups to the unmethylated lysine residue at position 4 of histone H3, producing histone H3K4me2.
Identifier: GO:0140946
Synonyms: histone H3K4 dimethylase activity; histone lysine N-dimethyltransferase activity (H3-K4 specific)
Parent terms: is a histone H3K4 methyltransferase activity
